# NCI-H2810

Organism: Homo sapiens
Source: Harmonizome dataset Klijn et al., Nat. Biotechnol., 2015 Cell Line Gene Expression Profiles
Set type: cell line
Association: gene-cell line associations by differential expression of gene across cell lines
Measurement: gene expression by RNA-seq

cell line derived from lung (Klijn et al., Nat. Biotechnol., 2015)

High expression (581):
USP6 LRRC61 OASL HERC5 IFI35 TIMP1 ACTR3C RIGI RMRP CDC42EP4 SPOCK1 RPPH1 BBX IFIT2 IL6ST IL15RA UBE2L6 ZNF175 LINC00999 SLC15A3 RNU2-1 RNU2-2 SHISA5 CBLB ZC3HAV1
SNORA23 CEMIP SEC22C RN7SK THBS2 YIPF5 IFIT3 DDX60 ZNFX1 TPST1 FAM43A CLDND1 TMUB2 MTSS1 DSE STIMATE-MUSTN1 UBA7 DHX58 KCTD20 STIMATE LAP3 PRXL2C CEBPD MDGA1 IFIT1
COL1A1 SPAG9 SAMD9 SLFN5 AFF4 GRIK1 NUB1 SNORA73B FER1L5 NID2 IP6K1 GINM1 ROBO3 NBR1 COPB1 SNORA73A IGFBP6 SCARNA10 GFPT2 HERC6 RNA28S5 C5orf15 STK38 HELZ2 HLA-H
CMTR1 SYNJ2 SP100 TSNAXIP1 TMEM220 MEST CEP164 ATXN1 PDE4DIP CPOX SLC25A28 SMAD3 RCN1 NTMT1 DDX60L PARP12 CLIC4 CD55 RASGRF2 APOL3 MPRIP IFT74 KIAA1549L HEMK1 G6PC3
ISG15 ZNF664-FAM101A ST6GALNAC6 GBP3 IRF1 SLC12A8 ASAP3 IFI27 CTSF NPAS1 FRMD8 F2R PLAAT4 DENND5A PINK1 HOXA5 LOC155060 GRN SERPINE1 ATP7A SCARNA2 RBM7 RUFY2 IER5L OAS2
SCAMP4 MAP1LC3A GRK5 RECK CFAP69 ZNF232 ZNF41 EXT2 MGARP MAP3K14 DOCK11 IFIH1 MICAL2 PRKCI CCDC71L POLK CARINH OPTN RNF207 LINC02693 SAMD9L SMIM3 FKTN CDC27 HOXB3
SPDL1 GBP1 GSDMD NICN1 DCAKD STING1 ITIH4 H1-4 LURAP1L TSPYL4 FLT3LG RAET1E-AS1 HLA-C FGF2 DNAJC7 SLC13A3 PSMB9 SAR1A LTBP1 AAMDC PTPRJ NF1 BTN3A1 TLN1 HJURP
SERAC1 KIRREL3 SLC20A1 PXK TRIM14 PRNP CUL4B ASH2L TPM2 SHFL PACS1 TRIM38 COL12A1 TNFSF10 IFIT5 DYNC2I1 GLT8D1 IFI6 IL18BP STX5 STAT2 H3C2 PLS3 HLA-J PLAGL1
HIC1 GPX8 TPBG TMEM115 PHF19 POGLUT3 UBE2Z LTBP3 KSR1 SLFNL1 TVP23B COPZ2 PARP14 APOL2 SPARC IRF7 PKD2 ABTB2 BTN3A3 NRBP2 LHFPL2 CALCOCO2 SPOP BAP1 KIF18A
NUDT6 EIF5A2 ORC3 GABBR1 DUSP1 PARP10 CTSC OTUD5 SLC34A3 COL6A1 CACNB1 ABCG2 HLA-A NOTCH2 PDE5A CYBRD1 PLA2G4C PDK2 LOC100294362 SLC30A4 FGFR1 PAPPA MARCKS TMEM67 MX1
NKIRAS2 PEX6 FHIP2A ATG13 GNS MELK CCDC82 HGSNAT MAP3K14-AS1 PCGF2 C1R PVR EFEMP2 PNMA2 SNORD15B NR2F1 SMC5 ERLIN2 HLA-B SLC26A11 CENPQ MRNIP NPC2 MAT2B GALNT1
UACA CDRT4 COL5A2 CDK7 RUSC2 BCO2 PRKCA AZI2 ECI2 TM2D2 RNF141 PURA TNFSF13B EXT1 COL5A1 EVI5 ZNF880 TVP23C-CDRT4 TXNDC15 ZNF154 ERAP1 ASB16-AS1 NFIX MIR4709 PDLIM5
RNF213 ASB16 IK EBF4 RDH10 XXYLT1 GPR137 MOK GALT ECE1 CERCAM PRAF2 RNF224 SGSH TRIM62 SLIT2 CACNA1G LPXN CTSO HLA-F SGTB TOR1B TFPI NRIP1 TDRD7
SLC39A13 RASIP1 C2 NEXN PAPSS2 RB1CC1 GSTA4 ZNF251 STAT3 LRP11 HCN2 DPYSL3 CRBN BIRC2 MEIOB GGNBP2 CLMP LANCL1 ADARB1 SERPINH1 DNAPTP3 MICB CROCC SNORA53 CDIPTOSP
MLLT1 OAS3 TAOK1 C11orf68 IL15 DSN1 NIBAN2 UBAP1 DRG2 MEIS3 TBC1D13 RHOBTB3 ATP13A3 ABHD14B FOXP1 TSTD2 JAK2 CFAP57 LOC100506870 KIFC2 NMI BHLHE40 ARF4 CSF1 WASHC2A
COL6A2 MIR22HG TRAF1 GPRC5B TNFAIP1 HOOK3 PGM3 WSB1 CNP P4HA2 PPIL4 C1QL1 SCNN1D SERPINB6 PPM1M DBF4B LIMA1 HYI RAB23 CREB3 CSGALNACT2 GNB4 GLI4 FLCN CYP2S1
SKIC3 ZNF488 IQCK MATN2 RRP36 CD59 FLYWCH1 MARCHF3 CLVS1 RRAS GHDC ZBTB47 CRISPLD2 HERC4 TEX56P DHX29 GID4 PTPN21 OTUD4 APOL1 RN7SL1 ID3 FHL2 NPDC1 YTHDF3
C1S RBM6 ZNF853 ABI3BP CTSL BTN2A1 ATL3 ATG2A NFE2L1 ZNF117 ARRDC3 KIF7 QRICH1 SELENOM SOCS5 NDUFB6 TAPBPL SNF8 ZNF621 CWC25 TRIM25 FAM89B GFOD1 MUSTN1 NMT2
RRAGA CCN2 APBB1 CEACAM19 ARL2-SNX15 KIF20A OXTR SPATS2 PLK2 LUZP1 NR3C1 FZD4 SOD2 RTL8C FAM229A ILRUN SYN1 ERCC6 ZNF358 TMF1 EGFL7 PICALM SKIL ANGPTL6 DAPK2
RELA TTC17 C6orf120 NFE2L3 ACSL4 PLPP1 TMEM151B ZNF707 SLC35C1 LOC646021 SNORD49A LINC01530 INPP5E ZER1 PCDHB13 PARVA LARP6 KLC4 CROCCP2 GORASP1 MDK KANSL3 UBLCP1 CAPRIN2 SPACA9
BRD3OS TCAP EZH1 MEGF6 TP53I13 C4B BDNF DCDC2B FKBP15 TMED7 OAS1 B4GALT1 SLC7A11-AS1 C4B_2 SLC26A6 SNORA59A TCF7 C4A PMP22 SLC35A5 MOV10 UGCG CCDC85B MX2 MPP3
MED19 IFT20 BIRC3 LOC100507419 CDK20 DDX52 SLC7A11 SUPT3H SNORD65 STXBP5 BRCA1 ZFTRAF1 EGFL8 ARNT2 H4C5 DAB2IP CASP4 NPR1 VPS9D1 SCN8A B4GALT5 TGFB1 MRC2 GALNT12 GMPR
RTN4 ABCA5 PDPR MAP3K3 PTGR1 DMAP1 WASHC5 C6orf62 VAMP5 ZBTB32 WARS1 PCMT1 GARIN1A CROCCP3 DHRS3 COPS3 TMED7-TICAM2 MMP19 DNAJB5 SNX19 STOML1 FBXL16 ALDH1L2 DNMBP TBC1D23
RHEBL1 SQSTM1 MED23 RARS1 BOC CKAP4

Low expression (782):
RABGGTA, HAUS2, PLOD1, OIP5-AS1, NEDD8, CHAC1, ZBTB14, DNAJC17, NEDD8-MDP1, ANXA9, TIMCC, LRRC57, ZFYVE19, RBM26-AS1, AFTPH, MINDY1, SNORD103B, ANP32AP1, CDAN1, ANP32CP, BAHD1, RTF1, CEP63, RNF7, RTKN,
NDUFB4, LOC100129931, UBE2Q1, GPN3, PLIN5, PCBP1, EAF1, UBR1, AFG3L2, IL17RE, RPUSD2, ANKRD53, LOC100507291, MSL2, TBC1D14, METTL13, SLC15A2, INTS6, PAK6, JMJD7, KALRN, CHCHD10, SAMD10, HSPB6, INO80,
PAPOLG, SPG21, PICK1, SEH1L, RFX7, TADA2B, BFSP2, SIAH2, GMPR2, RPAP1, PRRT3, CHMP4A, LRRN4CL, RMDN3, CCDC32, METTL21A, INAFM2, MDH1, HDDC2, FAM193A, GFM1, SNU13, PIM3, OIP5, STX6,
ZXDC, KNSTRN, TMEM169, AOX2P, LGALSL, GTF2A2, ZBED4, LOC100507564, BUB1B, SRPRB, H3-5, CHMP1B, STEAP3, KMT2D, RPRD2, IL6R, ZNF106, ANAPC13, TMEM87A, TRMT1L, SLC39A4, LRRC58, ZBTB37, RCHY1, LRP8,
LOC100127974, PIGC, MARS2, NFXL1, FAM86JP, RAD51, TOMM22, POLR2I, UNC93B1, RHOV, NLRP9, CHP1, SRP68, JPH4, LRRC8B, COP1, GCGR, ACO2, DMC1, VPS39, VPS18, TTLL12, GET1, FAM167B, OCIAD2,
SMG7, LOC100506248, TUBA4A, USP14, THUMPD3, LOC100507258, MCM3AP-AS1, METTL18, COL9A2, CNBP, SNX4, NPIPB4, U2SURP, GPN1, POLR2M, GSK3B, CEP76, FITM2, EAF2, NAP1L4, ARMC7, PDLIM2, SYBU, NUP50, PHLDA3,
PLCH2, SFT2D2, SNRPG, DLEU1, RASA2, SPRED2, GCOM1, ACBD6, NDUFV2, RASD2, ENSA, CACYBP, SESN3, MCRIP2, TINF2, UMPS, H3P6, HSD17B7, GMCL1, ERMP1, PPP3R1, TARS2, MIMS1, GLUL, PKP4,
SNRPD3, DHRS4L1, DYDC2, NUSAP1, RUSC1-AS1, GTF2E1, MIR3615, PCCB, MIR600HG, PHF14, C1D, SPRING1, PDCD10, MCAT, DHX36, CLCN3, TMTC4, MCCD1, ANP32A, MRPL3, ING1, STK4-DT, BDH1, SELENOT, ABCA12,
PEX13, MDP1, MAPKBP1, UPB1, OXNAD1, RRP1B, HSP90AB1, UBA6-DT, FAM151A, UBA5, GDPGP1, LOC729162, TSEN15, MACROD2, OAZ3, PHF5A, ZBTB7B, KBTBD6, CEP350, FUT1, UBE3A, ADAMTS4, CES3, UBL7-DT, STX17-AS1,
PCID2, TUBGCP3, IQCB1, HACD2, MIX23, LINC00938, SMPD5, ACSBG1, GATD3, TAPT1-AS1, LINC00482, NT5C1B, FAM86B3P, LEMD3, DHRS1, MRPS14, PMEL, REL, POLR3K, FDPS, GTF3C2-AS1, PPP1R10, MID1IP1, BRWD1, NCKAP1L,
JMJD7-PLA2G4B, ARRB2, SH2D2A, LINC00987, PCBP1-AS1, HSBP1L1, SERP1, ANKRD36BP1, CCDC9B, XPR1, SNAP23, SYTL1, NHERF1, LOC100287896, COX18, VIL1, DDX11-AS1, TMEM128, IVNS1ABP, BANP, PDE6B, C1orf54, TNNT1, FLJ32255, ISCU,
TDRKH, POU2F1, HELB, AS3MT, GTF3C2, SLC35F2, RMND5A, NAPG, PEX26, SLC29A1, LOC100132215, RSRC1, MREG, ZNF195, NFATC4, TMCC1, HSD17B8, CHADL, H3-3A, RBM8A, DARS2, CHD4, MOAP1, CSTB, CRKL,
FASTKD1, KLB, DBR1, SMDT1, B3GALT4, ARMC8, DNAH6, ALG1L1P, TMEM209, FABP6, SULT1A2, TCAIM, MAEA, THOC1, GRAMD2A, H19, NUDT16, LOC648987, RSBN1L, TNKS2-DT, LOC643387, LOC400927, C1orf56, TSPAN7, CLUL1,
FEM1A, MYH16, LTAP1, NELFA, LOC100507002, ACOT11, ISOC1, CLGN, ZNF548, HLA-DMB, PPAT, VWA8, SNRNP27, C2orf76, RINL, PIAS2, SLC30A9, SPCS2P4, CYP27B1, TGDS, ATP5ME, SLC5A4, ZNF672, COG2, RALBP1,
STIM2, CDH24, TTBK2, MRPL9, MIR3618, ENOSF1, MIEF1, NDUFS2, SLC16A5, NUP210, HDGF, FAM86HP, XRCC6, POGK, STXBP5L, SCYL3, PIK3R4, SLC33A1, HLA-DMA, OLMALINC, PECR, FZD3, TMEM254, STMP1, HSP90AB3P,
OPLAH, TMEM79, CREB3L4, NUP50-DT, NDUFV3, KICS2, SLC37A1, LOC389906, BRI3BP, GANC, LOC389247, MDM2, PTPN4, KLHL3, CA11, THEMIS2, LOC391322, ZNF770, TRAF3IP3, CENPM, MBD4, FAM87B, TEN1, PIK3C2B, RC3H1,
VAPA, MEX3C, EPS8L1, RMI2, DBP, GUF1, HSD11B2, MPC2, ZMYM2, CASD1, ENKUR, B4GALT3, TOR1AIP1, GCHFR, DNAJB7, ANAPC16, NUDT17, CNOT4, CREG1, AMMECR1, RPS19BP1, OCIAD1, FAM162A, PLEKHB1, ZNF395,
ST7-AS2, ASS1, ZNF565, CHAMP1, U2AF1, GDE1, HMCES, GORAB, POMZP3, MPPE1, PPP2R5A, S100A5, HSF2, DPP7, SPDYE3, ATP5F1A, CDV3, ERCC6L2-AS1, KNL1, MRFAP1L1, ADAM22, PUS10, SBNO1, CENPL, LOC400099,
ST20-AS1, ING2, ENOPH1, INKA2, ASAH2B, TLE6, DHRS4L2, AGPAT5, RPL41, PWP2, NOA1, COXFA4L2, SNRNP25, MISO1, FLJ22184, CPT2, OBI1, AMHR2, TNRC6B, RABGAP1L, ISG20L2, BZW2, PELI1, PMS2P9, SLC35D4,
OTX1, QPRT, TOPBP1, MIR943, NDUFAF1, POU5F1, NDUFAB1, VGLL4, VPS54, GPR180, TIMM21, FHDC1, GREP1, MED28, PTPN6, AMPD3, MRPL57, MKNK2, WDFY2, LCLAT1, CHMP2A, PDE3B, THAP6, TCF12, C1orf116,
PAX8, CISH, MCM9, CIMAP2, FRG1BP, HMGN1, NOP14-AS1, SDAD1, NOP10, TRIM9, ZCCHC4, OSBP2, STRBP, ABCA11P, EEF2K, MCF2L, RNMT, ARID2, SCARNA22, MFSD6, APOC1, PPTC7, SNORA50A, PLEKHG4, HMBOX1,
RBM48, IMMT, KLHL42, TAF1A-AS1, HMGB1, NTHL1, SRSF8, CHTOP, NUFIP1, NUDT15, HSP90AB2P, SREBF2, TM9SF1, GUSBP15, RPS6KL1, CRHR1, CERS6, SGO1, JTB, TRAPPC10, ADCY10P1, INTS3, RAD23A, SMARCB1, KIAA1958,
RAP2B, EIF3C, DHX15, STS, IRAK1BP1, IMMP2L, CA14, GNPNAT1, SRRD, OFD1, SNRPD1, TPCN1, CPLX1, NOL3, GRPEL1, SLC41A3, C15orf62, POFUT3, SDE2, C1QTNF9B, CGN, PNLDC1, RAB3D, RWDD4, RPUSD3,
MTHFD2L, PRRC2C, ACP7, TNFRSF18, PSD4, PROSER1, EMC4, NUS1, TSPAN12, LOC100505870, TSSK2, EHBP1, SLC25A19, SLC19A2, FBXL14, MIR4647, ZNF721, FAH, LOC100131262, DANCR, EIPR1, SMG1P3, ATPSCKMT, RNFT2, PMS2P1,
LOC100506562, BMS1P20, EFNA5, OSBPL11, UBE2L3, TFDP1, ABLIM1, PDXK, CAMKMT, LSM3, WDFY3, LOC100134091, GDF9, ANKRD39, RBX1, TCF20, MRPS7, RUVBL1, BRD2, CPNE5, PFDN2, GMPS, LOC440028, LOC100128908, ZNF219,
APTR, FZD5, CEP192, JAGN1, MMRN2, RNY5, IVD, MIP, UFC1, FSAF1, CCT4, TUFT1, SCG5, RNF6, CRELD1, RPS6KA1, KLHL20, TADA1, GALNT18, PPM1H, VPS72, MRPS5, DNAAF10, SORL1, ZSCAN12P1,
GRTP1, COMMD1, MIR4653, AKAP19, YY1AP1, REEP1, ACTR2, TRAPPC2, HCG25, ZNF296, PIGM, PDE4A, RBM15, LINC00467, EIF2A, SETDB1, TTC9, ASTE1, RBPJ, TBC1D9, ATG9B, HTT, CTBP1, PGBD4, IMP3,
MIR1279, TOMM20, POLR1D, AIFM3, TBR1, TBCB, RAB7A, COX6B1, TTI2, IFT122, CDC42SE1, GRIN1, LINC02901, ADCY4, RNF111, PRRG2, TXN2, LOC100132240, NUP210L, DBI, GGT1, MT-TN, SYCP3, DRC1, ACVR1C,
ZNF283, NDUFA6, ZNF687, RNF4, ENO3, NDFIP2, PMF1, ZNF146, SERTAD2, FOCAD, DCK, KCNQ1, SH3BGR, CERK, WASHC1, CYP51A1, BAZ2B, TIPRL, TMEM170B, YEATS4, ZNF84, ATP5F1B, RBM26, HEATR5B, TCEANC,
PLCH1, SULT1A1, NMD3, ZNF148, LMTK2, MRPS22, THTPA, LOC643072, MT-TY, TMEM147, LOC100506207, ZNF608, BOLA3, GOT2, SDF2L1, BCL2, SEPSECS-DT, SLC29A2, MCM3AP, MRPL58, UBXN8, TYRO3, ABCA17P, FUT2BP, RNF146,
GRB2, IMPA2, RRM1, LYG2, GALNT6, SH3BP2, FAM117B, PLEKHG1, TMEM183A, TMEM17, CTBP1-AS, ZNF69, CFAP221, BMI1, PNO1, RAB1A, SRP54-AS1, PANK1, MIR4754, PRDM12, TNPO3, FRYL, HOOK1, STX18-AS1, LOC100294145,
ATP5F1EP2, DHODH, LSS, ZNF443, TBL1X, KIAA1614, ATAD3C
